axon extension involved in axon guidance
Drosophila melanogaster, Gene Ontology annotations

The long distance growth of a single cell process, that is involved in the migration of an axon growth cone, where the migration is directed to a specific target site by a combination of attractive and repulsive cues.

Identifier: GO:0048846
Parent terms: is a axon extension; part of axon guidance
Aspect: biological process
Evidence codes: IEA electronic annotation; IMP mutant phenotype

Genes annotated directly (7):
- Abi (Abelson interacting protein): involved in, IMP PMID:21900504
- CadN (Cadherin-N): involved in, IMP PMID:15735641; IEA
- CadN2 (Cadherin-N2): involved in, IMP PMID:15735641; IEA
- Dscam1 (Down syndrome cell adhesion molecule 1): involved in, IMP PMID:18805093
- Ptpmeg (Protein tyrosine phosphatase Meg): involved in, IMP PMID:17138662
- RhoGAP100F (Rho GTPase activating protein at 100F): involved in, IMP PMID:23238725
- SCAR (SCAR): involved in, IMP PMID:21900504
